# InSolution™ ML 3163

Organism: Homo sapiens
Source: DSigDB
Evidence: Therapeutic Target Database

Inhibitor (5):
- MAPK12 (mitogen-activated protein kinase 12)
- CYP3A4 (cytochrome P450 family 3 subfamily A member 4)
- MAPK14 (mitogen-activated protein kinase 14)
- CYP2D6 (cytochrome P450 family 2 subfamily D member 6 (gene/pseudogene))
- MAPK11 (mitogen-activated protein kinase 11)
